microRNA set: receptor catabolic process (GO:0032801)
Species: Homo sapiens
Database: miEAA, GO Annotations indirect mature

microRNAs (151):
hsa-let-7b-5p, hsa-miR-100-5p, hsa-miR-106a-5p, hsa-miR-106b-5p, hsa-miR-122-5p, hsa-miR-1226-3p, hsa-miR-122b-3p, hsa-miR-124-3p, hsa-miR-124-5p, hsa-miR-127-5p, hsa-miR-129-5p, hsa-miR-130a-3p, hsa-miR-130b-3p, hsa-miR-140-5p, hsa-miR-144-3p, hsa-miR-146a-5p, hsa-miR-148a-5p, hsa-miR-148b-5p, hsa-miR-15a-5p, hsa-miR-15b-5p, hsa-miR-16-2-3p, hsa-miR-16-5p, hsa-miR-17-5p, hsa-miR-183-5p, hsa-miR-185-5p,
hsa-miR-192-5p, hsa-miR-195-3p, hsa-miR-195-5p, hsa-miR-199a-5p, hsa-miR-19b-3p, hsa-miR-203a-3p, hsa-miR-203a-5p, hsa-miR-205-3p, hsa-miR-205-5p, hsa-miR-20a-5p, hsa-miR-20b-5p, hsa-miR-21-3p, hsa-miR-21-5p, hsa-miR-211-5p, hsa-miR-2117, hsa-miR-215-5p, hsa-miR-216a-5p, hsa-miR-216b-5p, hsa-miR-221-3p, hsa-miR-24-3p, hsa-miR-26a-5p, hsa-miR-26b-5p, hsa-miR-27a-3p, hsa-miR-27b-3p, hsa-miR-29a-3p,
hsa-miR-29a-5p, hsa-miR-29b-1-5p, hsa-miR-29b-3p, hsa-miR-29c-3p, hsa-miR-301a-3p, hsa-miR-302a-3p, hsa-miR-302b-3p, hsa-miR-302c-3p, hsa-miR-302c-5p, hsa-miR-302d-3p, hsa-miR-302e, hsa-miR-30a-3p, hsa-miR-30a-5p, hsa-miR-30b-3p, hsa-miR-30b-5p, hsa-miR-30c-5p, hsa-miR-30d-5p, hsa-miR-30e-5p, hsa-miR-3121-3p, hsa-miR-3168, hsa-miR-3192-3p, hsa-miR-32-5p, hsa-miR-324-3p, hsa-miR-330-3p, hsa-miR-33a-5p,
hsa-miR-34a-3p, hsa-miR-34a-5p, hsa-miR-3609, hsa-miR-3617-3p, hsa-miR-3646, hsa-miR-372-3p, hsa-miR-373-3p, hsa-miR-375-3p, hsa-miR-376b-3p, hsa-miR-3920, hsa-miR-3927-3p, hsa-miR-3928-5p, hsa-miR-3942-3p, hsa-miR-3978, hsa-miR-422a, hsa-miR-424-5p, hsa-miR-4272, hsa-miR-4273, hsa-miR-4310, hsa-miR-4436b-3p, hsa-miR-4632-5p, hsa-miR-4635, hsa-miR-4650-3p, hsa-miR-4659a-3p, hsa-miR-4659b-3p,
hsa-miR-4753-3p, hsa-miR-4761-3p, hsa-miR-4762-3p, hsa-miR-4796-3p, hsa-miR-493-3p, hsa-miR-497-5p, hsa-miR-503-5p, hsa-miR-519d-3p, hsa-miR-520a-3p, hsa-miR-520b-3p, hsa-miR-520c-3p, hsa-miR-520d-3p, hsa-miR-520e-3p, hsa-miR-526b-3p, hsa-miR-526b-5p, hsa-miR-548ah-5p, hsa-miR-548e-5p, hsa-miR-552-5p, hsa-miR-5584-3p, hsa-miR-561-3p, hsa-miR-5682, hsa-miR-574-3p, hsa-miR-585-5p, hsa-miR-590-3p, hsa-miR-590-5p,
hsa-miR-615-3p, hsa-miR-633, hsa-miR-642a-5p, hsa-miR-663a, hsa-miR-6735-5p, hsa-miR-675-5p, hsa-miR-6806-3p, hsa-miR-6809-3p, hsa-miR-6814-5p, hsa-miR-6831-5p, hsa-miR-6871-3p, hsa-miR-6874-3p, hsa-miR-6875-3p, hsa-miR-6879-5p, hsa-miR-6882-5p, hsa-miR-7-5p, hsa-miR-7156-5p, hsa-miR-7157-5p, hsa-miR-744-5p, hsa-miR-767-5p, hsa-miR-7843-5p, hsa-miR-9-5p, hsa-miR-92a-3p, hsa-miR-92b-3p, hsa-miR-93-5p,
hsa-miR-935
